Organism: Homo sapiens
Source: miEAA, MNDR precursor

microRNAs (12):
hsa-mir-451a hsa-mir-1972-1 hsa-mir-486-1 hsa-mir-663a hsa-mir-1184-1 hsa-mir-509-1 hsa-mir-151a hsa-mir-664a hsa-mir-371a hsa-mir-124-3 hsa-mir-203a hsa-mir-124-2

microRNA set: Neuroma Acoustic
